Organism: Homo sapiens
Source: Enrichr library Enrichr Libraries Most Popular Genes
Set type: genes that appear most often in gene set libraries or data types
Resource: http://amp.pharm.mssm.edu/Enrichr

Genes (109):
CDC37, MED7, BLM, LCP2, SNRPD3, BRCA1, ARID1A, PRMT5, CDK8, CCNC, SMARCA2, MED6, MED12, ITGA6, RBBP7, RBX1, HSP90AB1, TRRAP, SMARCD1, HDAC1, CDK9, RBPJ, MLH1, EP300, CREBBP,
LOC100129492, RUVBL1, ITGB3, MRE11, CDK4, SNRPD2, RELA, XRCC5, NBN, MSH6, SMARCE1, TBP, RAF1, CUL4A, ITGA9, KDM1A, CDK1, MTA2, CCNB1, AXIN1, CTNNB1, XRCC6, TP53, TERF2, RBBP4,
TRAF2, MED23, BARD1, POLR2A, SNRPE, HSP90AA1, SMARCA5, ASH2L, GRB2, SKP1, RUVBL2, RCOR1, RAD50, MED14, YY1, CHD4, SMAD2, WDR5, SKI, PLCG1, CUL1, SMAD3, NCOR1, YWHAE, MBD3,
ACTB, MED17, MED1, REL, IKBKG, SNRPB, DDB1, NRP1, CHUK, SIN3A, ITGA4, MSH2, RFC2, KSR1, SMARCC2, RPA1, ACTL6A, HSPA8, TAF9, MED24, TAF12, ITGB1, HDAC2, PCNA, MED21,
MAP2K1, SMARCB1, SMARCC1, SMARCA4, SMAD4, ITGAV, ITGA2B, RB1, SAP30

Set: CORUM
